Disease: Radiating pain
Species: Homo sapiens
Database: DisGeNET, all sources
UMLS: C0234254
Class: Sign or Symptom

Score 0.3 or more (49):
ADM, AKT1, ALB, AQP1, AVP, BDKRB1, BDKRB2, CACNA2D1, CNR1, COMT, CRH, CSF2, CSF3, DRD2, EDN1, GCH1, GRIN1, HCRT, HGF, NRG1, HOXD1, HRH1, HTR1A, HTR7, IFNA2,
IL1RN, IL2, KNG1, NPPA, NPPB, NPR1, NTSR1, OPRK1, OXT, PDYN, PENK, PNOC, POMC, SLC9A1, TAC1, TNF, TRH, VIP, TRPV1, TRPA1, HTR3B, PROKR1, PLCB1, DISC1

Score 0.1 to 0.3 (1):
ABCB1

Score below 0.1, mostly text-mined (1):
- CRP (C-reactive protein)
